Organism: Homo sapiens
Source: Enrichr library Rummagene transcription factors
Set type: gene sets mined from supplementary tables of open-access papers
Resource: https://rummagene.com/

Genes (231):
SHISA3, ZIC2, CDV3, H3C15, SYDE2, RUNX1T1, KIT, H4C3, PAX3, DLX5, H4C16, PRKD1, HHIPL2, EPHB2, CER1, CDCA7L, MAP2, COLEC12, CFC1, DDIT3, SDC4, FRAT2, DLK1, CDCP1, LRRN4,
FAM89A, TBX2, UGT8, SHISAL2B, PPP1R9A, H4C11, ST8SIA2, CFC1B, DAZ1, PRRG4, ID3, KDR, TMEM158, GALNT10, RHOBTB3, BMPR2, TMEM154, NOG, FLRT3, RPS12, BMPER, PAPPA, CNTNAP3, GPR155, SLC12A3,
CACHD1, ZNF608, SLC7A8, ENPP2, MAP3K5, PCDHB8, NRG1, DKK1, H4C2, OCLN, H4C8, TRIM55, LYN, SMAD9, TPM1, OLIG3, ENG, SLC7A5, FREM2, SOX2, NTS, DOK4, ATP6V1B1, SEMA3D, H4C6,
SOX21, CNTNAP3C, CNKSR3, TM4SF1, ALPK2, SLC40A1, EGF, FZD3, OTX2, APLNR, H4C15, ENC1, TAGLN3, OR5I1, CDH9, ANGPTL2, NRIP3, CRABP1, ROS1, H4C1, DAZ4, KIFAP3, H4C13, ADARB1, PAMR1,
LMOD2, MARK1, LEF1, CD55, MYOCD, ATP2B4, H3C14, ANO4, DLX2, GSE1, MFAP4, FAT1, SERINC5, DLX6, FSCN1, GATA3, EPAS1, CYP1B1, PYGM, SUCO, SNAI2, DAZ3, LGR4, AMIGO2, SHD,
CLYBL, H4C5, H3C13, USP44, FHDC1, PLPPR5, ZIC3, H4C12, MSX1, IL6ST, MFAP3, PCDHB13, IQGAP2, KCNK5, PRDM14, GRHL3, PKP2, ADGRG6, DAZ2, LIFR, NRP1, TNFRSF19, IGFBP5, CORO2A, CD24,
VASH2, UBASH3B, HEY1, RGS4, SLCO2A1, FAM20A, DAZL, UNC5B, GATA4, BAMBI, FAT3, CGNL1, LIX1, SHB, ATP1A2, CDH18, KIF26B, EPHA7, LRP2, POLR3G, ABCA4, FHOD3, PLOD2, DOCK11, PGF,
DACT1, GADD45A, KDM7A, ID1, SLC23A2, RHOU, H4C14, PREX2, LRRC32, RND3, HTR1D, SERPINB9, PIK3C2B, FRZB, SLC16A3, SLC7A11, H4C9, HES3, ZIC5, F2RL1, PTPRZ1, CTTNBP2, DLGAP4, TGFB3, ELMO1,
JAG1, UNC5C, SMAD7, ODAD2, VAT1L, LRCH1, LRIG3, SNAI1, LRIG1, CNTNAP3B, SPRY4, TGFB1, HEY2, SP8, ACP3, IER3, MINAR1, HAS2, NMNAT2, PLEKHA6, IGFBP7, GATA2, ANXA1, MEF2C, SLC35F1,
HTRA3, LRRTM1, SMAD6, GDPD2, TBX20, H4C4

Gene set: PMC9899501-NIHMS1869252-supplement-Table S4.xlsx-REACTOME CUTOFF 2 5 TOTAL-HAND1 HAND1
Study: PMC9899501
